Breast_Pawitan05_64genes_prognosisGenes
Homo sapiens, GeneSigDB

List of 64 genes. Genes with negative statistics are upregulated in the good prognosis group (good genes)  and vice versa for genes with positive statistics. FDR = False discovery rate\\\""

Tissue: Breast
Study organism: Human
Platform: affy_U133A
Source paper: PMID 16280042, GeneList1

Genes (51):
- TIMM17A (translocase of inner mitochondrial membrane 17A)
- PTN (pleiotrophin)
- RHOJ (ras homolog family member J)
- ZNF367 (zinc finger protein 367)
- UBE2T (ubiquitin conjugating enzyme E2 T)
- IGF1 (insulin like growth factor 1)
- CCN3 (cellular communication network factor 3)
- SCN7A (sodium voltage-gated channel alpha subunit 7)
- BUB1B (BUB1 mitotic checkpoint serine/threonine kinase B)
- PCLAF (PCNA clamp associated factor)
- FLRT2 (fibronectin leucine rich transmembrane protein 2)
- CLDN7 (claudin 7)
- FAM43A (family with sequence similarity 43 member A)
- CDC20 (cell division cycle 20)
- CDKN1C (cyclin dependent kinase inhibitor 1C)
- FXYD1 (FXYD domain containing ion transport regulator 1)
- DTL (denticleless E3 ubiquitin protein ligase adapter)
- IGDCC4 (immunoglobulin superfamily DCC subclass member 4)
- COL14A1 (collagen type XIV alpha 1 chain)
- MKI67 (marker of proliferation Ki-67)
- ANLN (anillin, actin binding protein)
- GINS2 (GINS complex subunit 2)
- SLIT2 (slit guidance ligand 2)
- CEP55 (centrosomal protein 55)
- PDGFD (platelet derived growth factor D)
- DNM1 (dynamin 1)
- HOXA5 (homeobox A5)
- XPO5 (exportin 5)
- H2BC10 (H2B clustered histone 10)
- KIF20A (kinesin family member 20A)
- ADGRG1 (adhesion G protein-coupled receptor G1)
- NUSAP1 (nucleolar and spindle associated protein 1)
- RRM2 (ribonucleotide reductase regulatory subunit M2)
- CENPU (centromere protein U)
- SETBP1 (SET binding protein 1)
- UHRF1 (ubiquitin like with PHD and ring finger domains 1)
- STXBP1 (syntaxin binding protein 1)
- ASPM (assembly factor for spindle microtubules)
- RUNX1T1 (RUNX1 partner transcriptional co-repressor 1)
- ZCCHC24 (zinc finger CCHC-type containing 24)
- PRC1 (protein regulator of cytokinesis 1)
- CDK1 (cyclin dependent kinase 1)
- ESPL1 (extra spindle pole bodies like 1, separase)
- TOP2A (DNA topoisomerase II alpha)
- H2AZ1 (H2A.Z variant histone 1)
- CENPF (centromere protein F)
- SPARCL1 (SPARC like 1)
- FCER1A (Fc epsilon receptor Ia)
- MRPS12 (mitochondrial ribosomal protein S12)
- LHFPL6 (LHFPL tetraspan subfamily member 6)
- MFAP4 (microfibril associated protein 4)
